# head bone

Organism: Mus musculus
Source: Alliance of Genome Resources curated wild-type expression
Aspect: anatomical structure
Further genes annotated only to more specific terms: 1197

Genes expressed here (18):
- Ahr (aryl-hydrocarbon receptor): (TS23, immunohistochemistry) PMID:8589437
- Cbs (cystathionine beta-synthase): (TS20, RNA in situ) PMID:12588964
- Dkk1 (dickkopf WNT signaling pathway inhibitor 1): (TS23, RNA in situ) PMID:16195809; (TS24, RNA in situ) PMID:16195809
- Eps8 (EGFR pathway substrate 8): (TS20, RNA in situ) PMID:7566980
- Fgf7 (fibroblast growth factor 7): (TS22, RNA in situ) PMID:7655084; (TS24, RNA in situ) PMID:7655084
- Fgfr2 (fibroblast growth factor receptor 2): (TS22, RNA in situ) PMID:7655084; (TS24, RNA in situ) PMID:7655084
- Gdf3 (growth differentiation factor 3): (TS22, RNA in situ) PMID:1480182
- Id3 (inhibitor of DNA binding 3): (TS25, RNA in situ) PMID:7547505
- Manf (mesencephalic astrocyte-derived neurotrophic factor): (TS20, RNA in situ) PMID:18718866
- Ptprk (protein tyrosine phosphatase receptor type K): (TS20, RNA in situ) PMID:9510027
- Rb1 (RB transcriptional corepressor 1): (TS27, RNA in situ) PMID:22300525
- Runx2 (runt related transcription factor 2): (TS21, RNA in situ) PMID:26969076; (TS27, RNA in situ) PMID:22300525; 1 more
- Sf3b4 (splicing factor 3b, subunit 4): (TS23, RNA in situ) PMID:31900962
- Sp7 (Sp7 transcription factor 7): (TS22, RNA in situ) PMID:26969076; (TS21, RNA in situ) PMID:26969076
- Stc1 (stanniocalcin 1): (TS22, RNA in situ) PMID:11897801; (TS24, RNA in situ) PMID:11897801
- Tgfbi (transforming growth factor, beta induced): (TS20, RNA in situ) PMID:10913330
- Thbs3 (thrombospondin 3): (TS26, RNA in situ) PMID:8288588
- Vegfa (vascular endothelial growth factor A): (TS23, RNA in situ) PMID:7647376; (TS22, RNA in situ) PMID:7647376

Identifier: EMAPA:35996
Parent terms: is a craniocervical region bone; part of head
Child terms with annotated genes: temporal bone (350); ossicle (19); parietal bone (64); frontal bone (47); inter-parietal bone (5); occipital bone (4); chondrocranium bone (405); jaw bone (817); viscerocranium bone (61)
